embryonic digestive tract morphogenesis
Homo sapiens, Gene Ontology annotations

The process in which the anatomical structures of the digestive tract are generated and organized during embryonic development. The digestive tract is the anatomical structure through which food passes and is processed.

Identifier: GO:0048557
Parent terms: is a embryonic organ morphogenesis; part of digestive tract morphogenesis; part of embryonic digestive tract development
Child terms with annotated genes: embryonic ectodermal digestive tract morphogenesis (1)
Aspect: biological process
Evidence codes: IEA electronic annotation; IMP mutant phenotype; ISS sequence or structural similarity

Genes annotated directly (4):
- RBPMS2 (RNA binding protein, mRNA processing factor 2): involved in, ISS
- FGFR2 (fibroblast growth factor receptor 2): involved in, ISS
- FOXF1 (forkhead box F1): involved in, IMP PMID:19500772
- NIPBL (NIPBL cohesin loading factor): involved in, IMP PMID:19242925; IMP PMID:8291537

Genes annotated directly: involved in, ISS; IEA (5):
TCF21, SOX11, PDGFRA, SIX2, ID2
